# MP_DILATED_ENDOLYMPHATIC_DUCT

Organism: Mus musculus
Source: MSigDB 2026.2.Mm, Mammalian Phenotype Ontology

stretched or widened aperture of the luminal space of the endolymphatic duct

Members (12):
- Atp6v0a4 (ATPase, H+ transporting, lysosomal V0 subunit A4)
- Atp6v1b1 (ATPase, H+ transporting, lysosomal V1 subunit B1)
- Tbx1 (T-box 1)
- Zeb1 (zinc finger E-box binding homeobox 1)
- Lmx1a (LIM homeobox transcription factor 1 alpha)
- Cachd1 (cache domain containing 1)
- Efnb2 (ephrin B2)
- Slc26a4 (solute carrier family 26, member 4)
- Pax2 (paired box 2)
- Six1 (sine oculis-related homeobox 1)
- Pou3f4 (POU domain, class 3, transcription factor 4)
- Foxi1 (forkhead box I1)

Exact source: MP:0006012
